microRNA set: methionine transport (GO:0015821)
Species: Mus musculus
Database: miEAA, GO Annotations indirect mature

microRNAs (21):
- mmu-miR-1195
- mmu-miR-1199-5p
- mmu-miR-149-5p
- mmu-miR-19b-3p
- mmu-miR-298-5p
- mmu-miR-3089-5p
- mmu-miR-30e-5p
- mmu-miR-324-3p
- mmu-miR-329-3p
- mmu-miR-342-3p
- mmu-miR-3473c
- mmu-miR-362-3p
- mmu-miR-363-5p
- mmu-miR-377-3p
- mmu-miR-425-5p
- mmu-miR-694
- mmu-miR-706
- mmu-miR-707
- mmu-miR-709
- mmu-miR-7b-5p
- mmu-miR-876-5p
